Relations of Homo sapiens DPY19L2 in curated interaction databases, through Pathway Commons

DPY19L2 interacts with GUK1 (IntAct/BioGRID) [PMID 26186194, 28514442].